Organism: Homo sapiens
Source: ChEA3 tissue library, fibroblast
Content: genes co-expressed with the factor in samples of this tissue

Co-expressed genes (300):
CLEC4F, SPDYC, RP6-24A23.6, E2F6P4, RHOXF1P3, POU4F1, RPS2, PDX1, SHISA8, IRS4, HAPLN2, SPINK2, CDX2, PRDM13, CYP4F32P, GSTM3P1, LBX1, AMOT, CD207, HOXD13, HMX1, NKX2-4, SMIM45, BARHL2, RADX,
EN2, GBX1, FOXC1, TSC22D3, HEY1, NKX2-5, H2BW1, FLT4, RPS4X, PRSS30P, DUSP15, NUP62CL, ZNF768, CA2, CBY2, RHOXF1, ZNF703, HS6ST2, CKMT1B, RPL39, MAGEB18, IGLVIVOR22-1, CSPG5, PARP1, ESX1,
FOXN4, PYGL, BCOR, GPC3, ZCCHC12, RPL4, EEF1G, AP000936.1, RPL41P2, CA8, OLIG1, TUBBP5, DUSP9, RAC3, RHOXF1P1, ZNF711, DHFR, CDC25A, SLAIN1, PRRT4, CDC7, TOMM20, FAM199X, SLC44A5, MAZ,
SCML1, SOWAHA, CKMT1A, RBM11, MAPK15, COL2A1, GPR27, CKB, MAGEA2B, AL589743.1, EZHIP, BMP7, GDI1, DMRT3, EMD, DIPK1B, AC073464.7, CSNK1E, CSAG3, NOXA1, BEX2, CEBPA, ISYNA1, TP73, PAN2,
TMEM74B, H1-0, RPL29, MAGEA2, NUP133, HDAC1, DADB-110M10.7, XXBAC-BPG32J3.19, CDT1, DPYSL5, HES4, RPL36A, RHPN1, NCBP2L, EXO1, RNF138, JAG2, LRATD2, GLA, RPRD1A, PLS3, PRR14, MNX1, ZNF24, TNMD,
CRYGD, AK2, HELT, SYNGR4, KLHL14, CALCB, SMC1A, RPL7A, FOXRED2, HMGN1, RASGEF1C, GLO1, ALDH5A1, HOOK1, NHLH2, HOXD10, RACK1, C2orf72, KCNJ4, COQ8A, RP5-862P8.2, KHDRBS1, RP11-364B14.3, EMX1, DENND11,
CEBPG, ZNF503, ATF4, YARS1, FANCI, RPS6, PNMA8A, ZNF664, LMTK1, SNX10, NUP210, BP-2171C21.4, ASNS, MYBL2, OLIG2, COCH, TMUB1, PYCR2, RPL3, MZT1, RBBP7, RPL18, USP1, LONRF3, PHF10,
ADCK2, MYO3A, MAGEB2, RPSA, CICP24, CDK16, MAP7D2, ABCA3, RPA2, DLX4, NUP205, RP11-392E22.5, RNF40, HOXC4, EEF2, PROK2, ABCC8, RPL8, CCDC117, RPS8, HNRNPA1, DERL3, RBBP4, RPL24, RPS17,
HOXB8, SERBP1, RFC5, DEAF1, ANKRD34B, ARRB2, DACH1, LA16C-60H5.7, RPL26, HPCAL4, CDKN2A, C1orf35, CYP4F33P, DDX17, PDXP, EPB41, LBR, DARS2, SLC35D3, HOXC13, TBC1D4, ZBTB33, BEX5, TAS2R2, RPS2P5,
ASPNAT, LRFN1, PPP1R8, DSC3, NBEAP3, GOLGA2P7, ZBBX, LUC7L2, SGSM3, RECQL4, GRK6, POLD1, MDC1, NKRF, ST13, RPS7, MPPED1, VARS2, PHGDH, CDC45, EPHA7, TAF5L, LIG1, GPRASP2, VASH1,
CSAG2, TRABD, DIS3, RP11-83M16.4, AIFM1, HIRIP3, ARF1, ALX1, E2F1, RPL6, CPVL, BRSK2, MERTK, FANCA, AMBN, RPL9, ELP1, CRYGFP, NCAPD3, PDIA2, GLB1L2, HNRNPA3, NCAPG2, SLC37A4, VGLL2,
DDX11, ANP32A, NRARP, MPI, PHF8, KRTAP19-1, SRSF9, PCP2, MARCKSL1, AGTPBP1, TMEM106C, APH1A, SSRP1, SCML2, RHOU, FAM89A, PKN3, CRKL, TIMELESS, CNPY1, AD000091.3, RP11-2C24.9, SNRNP70, CDK2, RPS18

Transcription factor: HOXB9 (homeobox B9)
